Organism: Schizosaccharomyces pombe
Source: Gene Ontology annotations
Aspect: cellular component
Evidence codes: IBA biological aspect of ancestor

Genes annotated directly (1):
- cul3 (cullin 3): part of, IBA

GO term: Cul3-RING ubiquitin ligase complex
A ubiquitin ligase complex in which a cullin from the Cul3 subfamily and a RING domain protein form the catalytic core; substrate specificity is conferred by a BTB-domain-containing protein.
Identifier: GO:0031463
Synonyms: BC3B complex; BCR3 complex; CDL3 complex; CRL3 complex; cullin-RING ligase 3
Parent terms: is a cullin-RING ubiquitin ligase complex
